Organism: Homo sapiens
Source: GTRD 20.06 (part 6 of 10)
Method: at least one ChIP-seq meta-cluster of the factor in the promoter, -1000 to +100 bp from the transcription start site

Bound genes, continued:
ENSG00000280473 ENSG00000280485 ENSG00000280530 ENSG00000280537 ENSG00000280550 ENSG00000280554 ENSG00000280561 ENSG00000280571 ENSG00000280580 ENSG00000280607 ENSG00000280649 ENSG00000280671 ENSG00000280684 ENSG00000280717 ENSG00000280734 ENSG00000280744 ENSG00000280778 ENSG00000280852 ENSG00000280890 ENSG00000280893 ENSG00000280904 ENSG00000280916 ENSG00000280987 ENSG00000281008 ENSG00000281010
ENSG00000281039 ENSG00000281126 ENSG00000281137 ENSG00000281162 ENSG00000281311 ENSG00000281348 ENSG00000281369 ENSG00000281370 ENSG00000281420 ENSG00000281469 ENSG00000281501 ENSG00000281527 ENSG00000281584 ENSG00000281593 ENSG00000281613 ENSG00000281620 ENSG00000281635 ENSG00000281641 ENSG00000281656 ENSG00000281657 ENSG00000281676 ENSG00000281760 ENSG00000281769 ENSG00000281808 ENSG00000281855
ENSG00000281873 ENSG00000281881 ENSG00000281941 ENSG00000281955 ENSG00000281969 ENSG00000282100 ENSG00000282111 ENSG00000282278 ENSG00000282327 ENSG00000282381 ENSG00000282413 ENSG00000282501 ENSG00000282527 ENSG00000282668 ENSG00000282682 ENSG00000282718 ENSG00000282728 ENSG00000282742 ENSG00000282827 ENSG00000282836 ENSG00000282840 ENSG00000282870 ENSG00000282885 ENSG00000282889 ENSG00000282897
ENSG00000282950 ENSG00000282978 ENSG00000282988 ENSG00000282993 ENSG00000282995 ENSG00000282996 ENSG00000283000 ENSG00000283010 ENSG00000283023 ENSG00000283043 ENSG00000283064 ENSG00000283108 ENSG00000283117 ENSG00000283138 ENSG00000283142 ENSG00000283143 ENSG00000283147 ENSG00000283151 ENSG00000283156 ENSG00000283162 ENSG00000283179 ENSG00000283189 ENSG00000283201 ENSG00000283208 ENSG00000283224
ENSG00000283233 ENSG00000283234 ENSG00000283245 ENSG00000283251 ENSG00000283263 ENSG00000283265 ENSG00000283266 ENSG00000283299 ENSG00000283321 ENSG00000283332 ENSG00000283352 ENSG00000283366 ENSG00000283367 ENSG00000283411 ENSG00000283412 ENSG00000283422 ENSG00000283430 ENSG00000283451 ENSG00000283452 ENSG00000283467 ENSG00000283485 ENSG00000283495 ENSG00000283511 ENSG00000283512 ENSG00000283515
ENSG00000283525 ENSG00000283528 ENSG00000283549 ENSG00000283553 ENSG00000283557 ENSG00000283563 ENSG00000283580 ENSG00000283586 ENSG00000283590 ENSG00000283618 ENSG00000283619 ENSG00000283623 ENSG00000283625 ENSG00000283635 ENSG00000283653 ENSG00000283663 ENTPD1 ENTPD1-AS1 ENTPD2 ENTPD3 ENTPD3-AS1 ENTPD4 ENTPD5 ENTPD6 ENTPD7
ENTPD8 ENTR1 ENTREP1 ENTREP2 ENTREP3 ENY2 EOGT EOLA1 EOLA1-DT EOLA2 EOLA2-DT EOMES EP300 EP300-AS1 EP400 EP400P1 EPAS1 EPB41 EPB41L1 EPB41L2 EPB41L3 EPB41L4A EPB41L4A-AS3 EPB41L4A-DT EPB41L4B
EPB41L5 EPC1 EPC1-AS1 EPC2 EPCAM EPCIP EPCIP-AS1 EPDR1 EPG5 EPGN EPHA1 EPHA1-AS1 EPHA10 EPHA2 EPHA3 EPHA4 EPHA5 EPHA5-AS1 EPHA6 EPHA7 EPHB1 EPHB2 EPHB3 EPHB4 EPHB6
EPHX1 EPHX2 EPHX3 EPHX4 EPIC1 EPM2A EPM2A-DT EPM2AIP1 EPN1 EPN2 EPN2-AS1 EPN3 EPO EPOP EPOR EPPIN EPPIN-WFDC6 EPPK1 EPRS1 EPS15 EPS15-AS1 EPS15L1 EPS8 EPS8L1 EPS8L2
EPSTI1 ERAL1 ERAP1 ERAP2 ERBB2 ERBB3 ERBIN ERC1 ERC2 ERCC1 ERCC2 ERCC3 ERCC4 ERCC5 ERCC6 ERCC6L ERCC6L2 ERCC6L2-AS1 ERCC8 EREG ERF ERFE ERFL ERG ERG28
ERGIC1 ERGIC2 ERGIC3 ERH ERI1 ERI2 ERI3 ERICH1 ERICH3 ERICH5 ERICH6 ERICH6-AS1 ERLEC1 ERLIN1 ERLIN2 ERLN ERLNC1 ERMAP ERMARD ERMP1 ERN1 ERO1A ERO1B ERP27 ERP29
ERP44 ERRFI1 ERV3-1 ERVH48-1 ERVK3-1 ERVW-1 ESAM ESCO1 ESCO2 ESD ESF1 ESM1 ESPL1 ESPN ESPNL ESR1 ESR2 ESRG ESRP1 ESRP2 ESRRA ESRRB ESRRG ESS2 ESYT1
ESYT2 ESYT3 ETAA1 ETF1 ETFA ETFB ETFBKMT ETFDH ETFRF1 ETHE1 ETNK1 ETNK1-DT ETNK2 ETNPPL ETS1 ETS1-AS1 ETS2 ETV1 ETV2 ETV3 ETV4 ETV5 ETV6 ETV7 EVA1A
EVA1A-AS EVA1B EVA1C EVC EVC2 EVI2B EVI5 EVI5L EVL EVPL EVPLL EVX1 EVX1-AS EVX2 EWSAT1 EWSR1 EWSR1P2 EXD1 EXD2 EXD3 EXO1 EXO5 EXOC1 EXOC2 EXOC3
EXOC3L1 EXOC3L4 EXOC4 EXOC5 EXOC6 EXOC6B EXOC7 EXOC8 EXOG EXOSC1 EXOSC10 EXOSC2 EXOSC3 EXOSC4 EXOSC5 EXOSC6 EXOSC7 EXOSC8 EXOSC8P1 EXOSC9 EXPH5 EXT1 EXT2 EXTL1 EXTL2
EXTL3 EXTL3-AS1 EYA1 EYA2 EYA2-AS1 EYA3 EYA4 EYS EZH1 EZH2 EZR EZR-AS1 F10 F11 F11-AS1 F11R F12 F13A1 F13B F2 F2R F2RL1 F2RL2 F2RL3 F3
F7 F8 FA2H FAABTP FAAH FAAH2 FAAP100 FAAP20 FAAP24 FABP3 FABP4 FABP5 FABP5P3 FABP5P5 FABP5P6 FABP6 FADD FADS1 FADS2 FADS3 FAF1 FAF2 FAH FAHD1 FAHD2A
FAIM FAIM2 FALEC FAM107A FAM107B FAM110A FAM110B FAM110C FAM111A FAM111A-DT FAM111B FAM114A1 FAM114A2 FAM117A FAM117B FAM120A FAM120AOS FAM120B FAM120C FAM124A FAM124B FAM131A FAM131B FAM131B-AS2 FAM131C
FAM133A FAM133B FAM133FP FAM133GP FAM135A FAM135B FAM13A FAM13B FAM13C FAM149A FAM149B1 FAM149B1P1 FAM149DP FAM151A FAM151B FAM151B-DT FAM156A FAM157A FAM157D FAM161A FAM161B FAM162A FAM163A FAM167A FAM167A-AS1
FAM168A FAM168B FAM169A FAM169BP FAM171A1 FAM171A2 FAM171B FAM174A FAM174A-DT FAM174B FAM174C FAM177B FAM178B FAM180A FAM184A FAM184B FAM185A FAM186A FAM186B FAM187A FAM193A FAM193B FAM194C FAM199X FAM204A
FAM209A FAM20B FAM20C FAM215A FAM216A FAM217A FAM217B FAM218A FAM219A FAM219B FAM21EP FAM220A FAM221A FAM221B FAM222A FAM222B FAM225A FAM225B FAM227A FAM227B FAM228A FAM228B FAM229A FAM229B FAM234A
FAM234B FAM240A FAM240B FAM240C FAM241A FAM241B FAM24B FAM32A FAM3A FAM3B FAM3C FAM3D FAM43A FAM43B FAM47E FAM47E-STBD1 FAM50A FAM50B FAM53A FAM53B FAM66C FAM76A FAM76AP1 FAM76B FAM78A
FAM78B FAM81A FAM81B FAM86B1 FAM86B2 FAM86B3P FAM86C1P FAM86C2P FAM86DP FAM86EP FAM86FP FAM86GP FAM86HP FAM86JP FAM86KP FAM87B FAM89A FAM89B FAM8A1 FAM90A24 FAM91A1 FAM9B FAN1 FANCA FANCB
FANCD2 FANCE FANCF FANCG FANCI FANCL FANCM FANK1 FANK1-AS1 FAP FAR1 FAR2 FAR2-AS1 FARP1 FARP2 FARS2 FARS2-AS1 FARS2-AS2 FARSA FARSB FAS FASLG FASN FASTK FASTKD1
FASTKD2 FASTKD3 FASTKD4 FASTKD5 FAT1 FAT2 FAT3 FAT4 FAU FAUP4 FAXC FAXDC2 FBF1 FBH1 FBL FBLIM1 FBLL1 FBLN1 FBLN2 FBLN5 FBLN7 FBN1 FBN1-DT FBN2 FBN3
FBP1 FBRS FBRSL1 FBXL12 FBXL13 FBXL14 FBXL15 FBXL16 FBXL17 FBXL18 FBXL19 FBXL19-AS1 FBXL2 FBXL20 FBXL3 FBXL4 FBXL5 FBXL6 FBXL7 FBXL8 FBXL9P FBXO10 FBXO11 FBXO15 FBXO16
FBXO17 FBXO2 FBXO21 FBXO22 FBXO24 FBXO25 FBXO27 FBXO28 FBXO3 FBXO30 FBXO31 FBXO32 FBXO33 FBXO34 FBXO34-AS1 FBXO36 FBXO38 FBXO39 FBXO4 FBXO40 FBXO41 FBXO42 FBXO43 FBXO44 FBXO45
FBXO46 FBXO47 FBXO48 FBXO5 FBXO6 FBXO7 FBXO8 FBXO9 FBXW11 FBXW2 FBXW4 FBXW5 FBXW7 FBXW8 FBXW9 FCAMR FCAR FCER1A FCF1 FCF1P10 FCF1P4 FCGR1BP FCGR2A FCGR3A FCGR3B
FCGRT FCHO1 FCHO2 FCHSD1 FCHSD2 FCMR FCN1 FCRL1 FCRL3 FCRL4 FCRL5 FCRL6 FCRLA FCRLB FCSK FDFT1 FDPS FDPSP9 FDX1 FDX2 FDXACB1 FDXR FECH FEM1A FEM1B
FEN1 FENDRR FER FER1L4 FER1L6-AS1 FERMT1 FERMT2 FERMT3 FERP1 FERRY3 FES FETUB FEZ2 FEZF1 FEZF1-AS1 FFAR2 FFAR3 FFAR4 FGA FGB FGD1 FGD2 FGD3 FGD4 FGD5
FGD5-AS1 FGD6 FGF1 FGF10 FGF10-AS1 FGF11 FGF12 FGF12-AS1 FGF13 FGF14 FGF14-AS2 FGF14-IT1 FGF18 FGF2 FGF22 FGF23 FGF5 FGF6 FGF7 FGF9 FGFBP2 FGFBP3 FGFBP3-AS1 FGFR1 FGFR1OP2
FGFR2 FGFR3 FGFR3P3 FGFR3P4 FGFR4 FGFRL1 FGG FGGY FGL1 FGL2 FGR FH FHAD1 FHDC1 FHIP1A FHIP1A-DT FHIP1B FHIP2A FHIP2B FHIT FHL1 FHL1P1 FHL2 FHL3 FHOD1
FHOD3 FIBCD1 FIBIN FIBP FICD FIG4 FIGN FIGNL1 FIGNL2-DT FILIP1 FILIP1L FIP1L1 FIRRE FIRRM FIS1 FITM2 FIZ1 FJX1 FKBP10 FKBP11 FKBP14 FKBP15 FKBP1A FKBP1B FKBP2
FKBP3 FKBP4 FKBP5 FKBP7 FKBP8 FKBP9 FKBPL FKRP FKTN FKTN-AS1 FLAD1 FLCN FLG-AS1 FLI1 FLII FLJ13224 FLJ16779 FLJ30679 FLJ33534 FLJ38576 FLJ42393 FLJ46284 FLNA FLNB FLNB-AS1
FLNC FLNC-AS1 FLOT1 FLOT2 FLRT1 FLRT2 FLRT2-AS1 FLRT3 FLT1 FLT1P1 FLT3 FLT3LG FLT4 FLVCR1 FLVCR1-DT FLVCR2 FLVCR2-AS1 FLYWCH1 FLYWCH2 FMC1 FMC1-LUC7L2 FMN1 FMN2 FMNL1 FMNL2
FMNL3 FMO1 FMO2 FMO3 FMO4 FMO5 FMO9P FMOD FMR1 FMR1-AS1 FN1 FN3K FN3KRP FNBP1 FNBP1L FNBP4 FNDC1 FNDC10 FNDC11 FNDC3A FNDC3B FNDC4 FNDC5 FNDC7 FNIP1
FNIP2 FNTA FNTB FO704657.1 FOCAD FOCAD-AS1 FOLR1 FOLR2 FOLR3P1 FOS FOSB FOSL1 FOSL2 FOSL2-AS1 FOXA1 FOXA2 FOXA3 FOXB1 FOXB2 FOXC1 FOXC2 FOXD1 FOXD2-AS1 FOXD3 FOXD3-AS1
FOXE3 FOXF1 FOXF2 FOXG1 FOXH1 FOXI1 FOXJ1 FOXJ2 FOXJ3 FOXK1 FOXK2 FOXL1 FOXL2NB FOXM1 FOXN2 FOXN3 FOXN3-AS1 FOXN3-AS2 FOXO1 FOXO1B FOXO3 FOXO4 FOXP1 FOXP2 FOXP4
FOXP4-AS1 FOXQ1 FOXRED1 FOXRED2 FOXS1 FP325332.1 FPGS FPGT FPGT-TNNI3K FPR1 FPR2 FPR3 FRA10AC1 FRAS1 FRAT1 FRAT2 FREM1 FREM2 FREM3 FREY1 FRG1 FRG1-DT FRG1BP FRG1CP FRG1HP
FRG1JP FRG2GP FRG2IP FRK FRMD1 FRMD3 FRMD3-AS1 FRMD4A FRMD4B FRMD5 FRMD6 FRMD6-AS1 FRMD8 FRMPD2 FRMPD4 FRRS1 FRS2 FRS3 FRY FRYL FRZB FSAF1 FSBP FSCN1 FSCN2
FSD1 FSD1L FSD2 FSIP1 FSIP2 FST FSTL1 FSTL3 FSTL4 FSTL5 FTCD FTCDNL1 FTH1 FTL FTLP10 FTLP16 FTO FTSJ1 FTSJ3 FTX FUBP1 FUBP3 FUCA1 FUCA2 FUNDC1
FUNDC2 FUOM FURIN FUS FUT1 FUT3 FUT4 FUT5 FUT6 FUT8 FUZ FXN FXR1 FXR2 FXYD1 FXYD2 FXYD3 FXYD5 FXYD6 FXYD6-AS1 FXYD6-FXYD2 FYB1 FYB2 FYCO1 FYN
FYRD1 FYTTD1 FZD1 FZD10 FZD10-AS1 FZD2 FZD3 FZD4 FZD4-DT FZD5 FZD6 FZD7 FZD8 FZD9 FZR1 G0S2 G2E3 G3BP1 G3BP2 G6PC3 G6PD GAA GAB1 GAB2 GAB3
GAB4 GABARAP GABARAPL1 GABARAPL2 GABARAPL3 GABBR1 GABBR2 GABPA GABPB1 GABPB2 GABRA1 GABRA2 GABRA4 GABRA5 GABRA6 GABRB1 GABRB2 GABRB3 GABRE GABRG2 GABRG3 GABRP GABRR1 GACAT1 GACAT2
GAD1 GAD2 GADD45A GADD45B GADD45G GADD45GIP1 GADL1 GAK GAL GAL3ST1 GAL3ST2 GAL3ST4 GALC GALE GALK1 GALK2 GALM GALNS GALNT1 GALNT10 GALNT11 GALNT12 GALNT13 GALNT14 GALNT15
GALNT16 GALNT18 GALNT2 GALNT3 GALNT4 GALNT5 GALNT6 GALNT7 GALNT7-DT GALNT8 GALNT9 GALNTL6 GALT GAMT GAN GANAB GANC GAP43 GAPDH GAPDHP15 GAPDHP16 GAPDHP22 GAPDHP51 GAPDHP62 GAPLINC
GAPT GAPVD1 GAR1 GAR1-DT GAREM1 GAREM2 GARIN4 GARIN5A GARIN5B GARNL3 GARRE1 GARS1 GART GAS1 GAS1RR GAS2 GAS2L1 GAS2L2 GAS2L3 GAS5 GAS6 GAS6-DT GAS7 GASK1A GASK1B
GASK1B-AS1 GATA2 GATA3 GATA3-AS1 GATA4 GATA5 GATA6 GATA6-AS1 GATAD1 GATAD2A GATAD2B GATB GATC GATD1 GATD1-DT GATM GBA1 GBA1LP GBA2 GBE1 GBF1 GBP1 GBP2 GBP3 GBP4
GBP5 GBP6 GBX2 GBX2-AS1 GC GCA GCAT GCATP1 GCAWKR GCC1 GCC2 GCC2-AS1 GCDH GCFC2 GCGR GCH1 GCHFR GCK GCLC GCLM GCM2 GCN1 GCNT1 GCNT2 GCNT2P1
GCNT3 GCNT4 GCOM1 GCSAM GCSH GDA GDAP1 GDAP1L1 GDAP2 GDE1 GDF10 GDF11 GDF15 GDF5 GDF9 GDI1 GDI2 GDNF GDPD1 GDPD4 GDPD5 GDPGP1 GEM GEMIN2 GEMIN4
GEMIN5 GEMIN6 GEMIN7 GEMIN8 GEN1 GET1 GET3 GET4 GFAP GFER GFI1 GFI1B GFM1 GFM2 GFOD1 GFOD2 GFOD3P GFPT1 GFPT2 GFRA1 GFRA2 GFRA3 GFUS GGA1 GGA2
GGA3 GGACT GGCT GGCTP1 GGCX GGH GGN GGNBP2 GGPS1 GGT1 GGT5 GGT6 GGT7 GGTA1 GH1 GHDC GHET1 GHITM GHR GHRHR GHRL GHSR GID4 GID8 GIGYF1
GIGYF2 GIHCG GIMAP3P GIMAP5 GIMAP8 GIN1 GINM1 GINS1 GINS2 GINS3 GINS4 GIPC1 GIPC2 GIPR GIRGL GIT1 GIT2 GJA1 GJA3 GJA5 GJA9 GJB1 GJB2 GJB3 GJC1
GJC2 GJC3 GJD3 GK GK5 GKAP1 GLA GLB1 GLB1L GLB1L2 GLCCI1 GLCE GLDC GLDN GLE1 GLG1 GLI1 GLI2 GLI3 GLI4 GLIDR GLIPR1 GLIPR1L1 GLIPR1L2 GLIPR2
GLIS1 GLIS2 GLIS2-AS1 GLIS3 GLIS3-AS1 GLMN GLMP GLO1 GLOD4 GLOD5 GLP2R GLRA1 GLRA3 GLRB GLRX GLRX2 GLRX3 GLRX5 GLRX5P3 GLS GLS2 GLT8D1 GLT8D2 GLTC1 GLTP
GLUD1 GLUD1P2 GLUD1P3 GLUL GLYATL1 GLYATL1-AS1 GLYATL2 GLYCTK GLYR1 GM2A GMCL1 GMDS GMDS-DT GMEB1 GMEB2 GMFB GMFG GMIP GMNC GMNN GMPPA GMPPB GMPR GMPR2 GMPS
GMPSP1 GNA11 GNA12 GNA13 GNA14 GNA15 GNA15-DT GNAI1 GNAI2 GNAI3 GNAL GNAO1 GNAO1-DT GNAQ GNAS GNAS-AS1 GNAT2 GNAT3 GNAZ GNB1 GNB1-DT GNB1L GNB2 GNB4 GNB5
GNE GNG10 GNG11 GNG12 GNG12-AS1 GNG13 GNG2 GNG3 GNG4 GNG5 GNG7 GNG8 GNGT1 GNL1 GNL2 GNL3 GNL3L GNLY GNMT GNPAT GNPDA1 GNPDA2 GNPNAT1 GNPTAB GNPTG
GNRH1 GNRHR GNRHR2 GNRHR2P1 GNS GOLGA1 GOLGA2 GOLGA2P11 GOLGA2P5 GOLGA3 GOLGA4 GOLGA4-AS1 GOLGA5 GOLGA7 GOLGA7B GOLGA7B-DT GOLGA8A GOLGA8B GOLGB1 GOLIM4 GOLM1 GOLM2 GOLPH3 GOLPH3L GOLT1A
GOLT1B GON4L GON7 GOPC GORAB GORAB-AS1 GORASP1 GORASP2 GOSR1 GOSR2 GOT1 GOT1-DT GOT1L1 GOT2 GOT2P3 GOT2P7 GP2 GP9 GPA33 GPAA1 GPALPP1 GPAM GPANK1 GPAT3 GPAT4
GPATCH1 GPATCH11 GPATCH2 GPATCH2L GPATCH3 GPATCH4 GPATCH8 GPBAR1 GPBP1 GPBP1L1 GPC1 GPC1-AS1 GPC2 GPC3 GPC4 GPC5-AS1 GPC6 GPCPD1 GPD1 GPD1L GPD2 GPER1 GPHA2 GPHB5 GPHN
GPHRA GPHRB GPI GPIHBP1 GPKOW GPLD1 GPM6A GPM6B GPN1 GPN2 GPN3 GPNMB GPR101 GPR107 GPR108 GPR12 GPR132 GPR135 GPR137 GPR137B GPR137C GPR139 GPR141 GPR143 GPR146
GPR149 GPR153 GPR155 GPR156 GPR157 GPR158 GPR15LG GPR160 GPR161 GPR162 GPR17 GPR171 GPR173 GPR174 GPR176 GPR176-DT GPR179 GPR18 GPR180 GPR183 GPR19 GPR199P GPR20 GPR3 GPR34
GPR35 GPR37 GPR39 GPR52 GPR55 GPR61 GPR63 GPR75 GPR75-ASB3 GPR78 GPR82 GPR84 GPR85 GPR87 GPR88 GPRACR GPRASP3 GPRC5A GPRC5B GPRC5C GPRC5D GPRC5D-AS1 GPRC6A GPRIN1 GPRIN2
GPS1 GPS2 GPSM1 GPSM2 GPSM3 GPT GPT2 GPX1 GPX2 GPX3 GPX4 GPX5 GPX8 GRAMD1A GRAMD1B GRAMD1C GRAMD2A GRAMD2B GRAMD4 GRAP2 GRB10 GRB14 GRB2 GRB7 GREB1
GREB1L GREB1L-AS1 GREB1L-DT GREM1 GREM1-AS1 GREM2 GREP1 GRHL1 GRHL2 GRHL2-DT GRHL3 GRHPR GRIA1 GRIA2 GRIA3 GRID1 GRID1-AS2 GRID2 GRIFIN GRIK1-AS3 GRIK2 GRIK3 GRIK4 GRIK5 GRIN1
GRIN2A GRIN2B GRIN2C GRIN3A GRIN3B GRINA GRIP1 GRIP2 GRIPAP1 GRK2 GRK3 GRK3-AS1 GRK4 GRK5 GRK6 GRM1 GRM2 GRM4 GRM5-AS1 GRM7-AS3 GRM8 GRN GRP GRPEL1 GRPEL2
GRSF1 GRTP1 GRTP1-AS1 GRWD1 GS1-24F4.2 GS1-278J22.2 GS1-279B7.1 GS1-600G8.3 GSAP GSDMA GSDMC GSDMD GSDME GSE1 GSE1-AS1 GSEC GSG1 GSG1L GSK3A GSK3B GSK3B-DT GSKIP GSN GSN-AS1 GSPT1
GSPT2 GSR GSS GSTA1 GSTA12P GSTA3 GSTA4 GSTA5 GSTCD GSTK1 GSTM1 GSTM2 GSTM3 GSTM3P1 GSTM4 GSTO1 GSTO2 GSTO3P GSTP1 GSTZ1 GSX1 GSX2 GTF2A1 GTF2A1-AS1 GTF2A1L
GTF2A2 GTF2B GTF2E1 GTF2E2 GTF2F1 GTF2F2 GTF2F2P2 GTF2H1 GTF2H2C GTF2H3 GTF2H4 GTF2H5 GTF2I GTF2IP1 GTF2IP12 GTF2IP3 GTF2IP4 GTF2IP9 GTF2IRD1 GTF2IRD1P1 GTF2IRD2B GTF3A GTF3C1 GTF3C2 GTF3C2-AS1
GTF3C2-AS2 GTF3C3 GTF3C4 GTF3C5 GTF3C6 GTPBP1 GTPBP2 GTPBP3 GTPBP4 GTPBP6 GTPBP8 GTSE1 GTSE1-DT GTSF1 GUCA1A GUCA2A GUCD1 GUCY1A1 GUCY1A2 GUCY1B1 GUCY1B2 GUF1 GUK1 GULP1 GUSB
GUSBP1 GUSBP11 GUSBP2 GUSBP5 GVINP1 GVQW3 GXYLT1 GXYLT2 GYG1 GYG2 GYG2P2 GYPC GYS1 GZF1 GZMA GZMK GZMM GZMOP H1-0 H1-1 H1-10 H1-2 H1-3 H1-4 H1-5
H1-6 H1-9P H2AC10P H2AC11 H2AC12 H2AC13 H2AC14 H2AC15 H2AC16 H2AC17 H2AC20 H2AC21 H2AC25 H2AC4 H2AC6 H2AC7 H2AC8 H2AC9P H2AJ H2AL3 H2AP H2AX H2AZ1 H2AZ2 H2AZ2-DT
H2BC10 H2BC11 H2BC12 H2BC13 H2BC14 H2BC15 H2BC16P H2BC17 H2BC18 H2BC20P H2BC21 H2BC26 H2BC3 H2BC4 H2BC5 H2BC6 H2BC7 H2BC8 H2BC9 H2BP1 H2BP3 H2BP5 H3-3A H3-3B H3C1
H3C10 H3C11 H3C12 H3C13 H3C4 H3C6 H3C7 H3C8 H3C9P H3P11 H3P3 H3P32 H3P41 H3P7 H3P9 H4C1 H4C11 H4C12 H4C13 H4C16 H4C2 H4C3 H4C4 H4C5 H4C6
H4C8 H6PD HAAO HABP2 HABP4 HACD1 HACD2 HACD3 HACD4 HACE1 HACL1 HACL2 HADH HADHA HADHAP1 HADHB HADHBP1 HAGH HAGHL HAL HAMP HAND1 HAND2 HAND2-AS1 HAO2
HAP1 HAPLN1 HAPLN2 HAPLN3 HAPSTR1 HAPSTR2 HAR1B HARBI1 HARS1 HARS2 HAS1 HAS2 HAS2-AS1 HAS3 HASPIN HAT1 HAUS1 HAUS2 HAUS3 HAUS4 HAUS5 HAUS5-DT HAUS6 HAUS7 HAUS8
HAUS8P1 HAVCR1 HAVCR2 HAX1 HBA1 HBB HBEGF HBG2 HBM HBP1 HBS1L HCAR1 HCAR2 HCAR3 HCCS HCCS-DT HCFC1 HCFC1-AS1 HCFC1R1 HCFC2 HCG15 HCG18 HCG20 HCG25 HCG27
HCG9 HCK HCLS1 HCN1 HCN2 HCN3 HCP5 HCRTR1 HCST HDAC1 HDAC10 HDAC11 HDAC11-AS1 HDAC2 HDAC3 HDAC4 HDAC4-AS1 HDAC5 HDAC6 HDAC7 HDAC8 HDAC9 HDDC2 HDDC3 HDGF
HDGFL2 HDGFL3 HDHD2 HDHD3 HDHD5 HDHD5-AS1 HDIP1 HDLBP HDX HEATR1 HEATR3 HEATR4 HEATR5A HEATR5A-DT HEATR5B HEATR6 HEBP1 HEBP2 HECA HECTD1 HECTD2 HECTD3 HECTD4 HECW1 HECW1-IT1
HECW2 HECW2-AS1 HEG1 HEIH HELB HELLS HELQ HELZ HELZ2 HEMGN HEMK1 HEMK2 HENMT1 HEPACAM2 HEPH HERC1 HERC2P2 HERC2P3 HERC3 HERC4 HERC5 HERC6 HERPUD1 HERPUD2 HERPUD2-AS1
HES1 HES2 HES4 HES5 HES6 HESX1 HEXA HEXA-AS1 HEXB HEXD HEXIM1 HEXIM2 HEXIM2-AS2 HEY1 HEY2 HEY2-AS1 HEYL HFE HFM1 HGD HGF HGH1 HGS HGSNAT HHAT
HHATL HHEX HHIP HHIP-AS1 HHIPL1 HHLA2 HIBADH HIBCH HIC1 HID1 HIF1A HIF1A-AS3 HIF1AN HIF3A HIGD1A HIGD1AP13 HIGD1AP6 HIGD1B HIGD1C HIGD2A HIGD2B HIKESHI HILPDA HILPDA-AS1 HINFP
HINT1 HINT2 HINT3 HIP1 HIP1R HIPK1 HIPK1-AS1 HIPK2 HIPK3 HIRA HIRIP3 HISLA HIST1H3B HIST1H3C HIST2H2AA4 HIVEP1 HIVEP2 HIVEP3 HJURP HJV HK1 HK2 HK2-DT HKDC1 HLA-A
HLA-B HLA-C HLA-DMA HLA-DMB HLA-DPA1 HLA-DPB1 HLA-DQB1 HLA-DRB6 HLA-E HLA-F HLA-F-AS1 HLA-G HLA-H HLA-L HLA-V HLCS HLCS-AS1 HLF HLTF HLTF-AS1 HLX HLX-AS1 HM13 HM13-AS1 HM13-IT1
HMBOX1 HMBS HMCES HMCN1 HMCN2 HMG20A HMG20B HMGA1 HMGA2 HMGA2-AS1 HMGB1 HMGB1P13 HMGB1P35 HMGB1P50 HMGB1P7 HMGB2 HMGB3 HMGB3P16 HMGB3P22 HMGB3P27 HMGB3P4 HMGB4 HMGCL HMGCLL1 HMGCR
HMGCS1 HMGN1 HMGN1P12 HMGN1P16 HMGN1P33 HMGN1P9 HMGN2 HMGN2P26 HMGN3 HMGN4 HMGN5 HMGXB3 HMGXB4 HMHB1 HMMR HMOX1 HMOX2 HMSD HNF1A HNF1A-AS1 HNF1B HNF4A HNF4A-AS1 HNF4G HNMT
HNRNPA0 HNRNPA1 HNRNPA1P57 HNRNPA1P64 HNRNPA2B1 HNRNPA3 HNRNPA3P10 HNRNPA3P11 HNRNPA3P12 HNRNPA3P16 HNRNPAB HNRNPC HNRNPCP3 HNRNPCP9 HNRNPD HNRNPDL HNRNPF HNRNPH1 HNRNPH2 HNRNPH3 HNRNPH3P1 HNRNPK HNRNPL HNRNPLL HNRNPM
HNRNPR HNRNPU HNRNPUL1 HNRNPUL2 HNRNPUL2-BSCL2 HOATZ HOGA1 HOMER1 HOMER2 HOMER3 HOMEZ HOOK1 HOOK2 HOOK3 HOPX HORMAD1 HORMAD2 HORMAD2-AS1 HOTAIR HOTAIRM1 HOXA-AS3 HOXA1 HOXA10 HOXA10-AS HOXA10-HOXA9
HOXA11 HOXA11-AS HOXA13 HOXA2 HOXA3 HOXA4 HOXA5 HOXA6 HOXA7 HOXA9 HOXB-AS1 HOXB-AS3 HOXB2 HOXB3 HOXB4 HOXB5 HOXB6 HOXB7 HOXB8 HOXB9 HOXC-AS1 HOXC-AS2 HOXC10 HOXC13 HOXC13-AS
HOXC4 HOXC5 HOXC6 HOXC8 HOXC9 HOXD11 HOXD3 HOXD8 HP HP1BP3 HPCA HPCAL1 HPD HPDL HPF1 HPGD HPN HPRT1 HPS1 HPS3 HPS4 HPS5 HPS6 HPSE HPSE2
HPX HR HRAS HRAT17 HRCT1 HRGP2 HRH1 HRH2 HRH3 HRK HROB HS1BP3 HS1BP3-IT1 HS2ST1 HS3ST1 HS3ST3A1 HS3ST3B1 HS3ST4 HS6ST1 HS6ST2 HS6ST3 hsa-mir-423 HSBP1 HSBP1L1 HSCB
HSD11B1 HSD11B1-AS1 HSD11B1L HSD11B2 HSD17B1 HSD17B1-AS1 HSD17B10 HSD17B11 HSD17B12 HSD17B14 HSD17B2 HSD17B3 HSD17B3-AS1 HSD17B4 HSD17B6 HSD17B7 HSD17B7P2 HSD17B8 HSD3B1 HSD3B7 HSD52 HSDL1 HSDL2 HSF1 HSF2
HSF2BP HSF4 HSH2D HSP90AA1 HSP90AB1 HSP90AB3P HSP90B1 HSPA12A HSPA13 HSPA14 HSPA1A HSPA1B HSPA1L HSPA2 HSPA2-AS1 HSPA4 HSPA4L HSPA5 HSPA5-DT HSPA6 HSPA7 HSPA8 HSPA9 HSPB1 HSPB2
HSPB2-C11orf52 HSPB3 HSPB6 HSPB7 HSPB8 HSPB9 HSPBAP1 HSPBP1 HSPD1 HSPE1 HSPE1-MOB4 HSPE1P27 HSPG2 HSPH1 HTATIP2 HTATSF1 HTD2 HTR1B HTR1D HTR2A HTR3A HTR3D HTR4 HTR5A HTR7
HTR7P1 HTRA1 HTRA2 HTRA3 HTRA4 HTT HTT-AS HUNK HUS1 HUS1B HUWE1 HVCN1 HYAL1 HYAL2 HYAL3 HYCC1 HYCC2 HYI HYI-AS1 HYKK HYLS1 HYMAI HYOU1 HYPK IAH1
IARS1 IARS2 IARS2P1 IBA57 IBA57-DT IBTK ICA1 ICA1L ICAM1 ICAM2 ICAM3 ICAM4 ICAM4-AS1 ICAM5 ICE1 ICE2 ICMT ICMT-DT ID1 ID2 ID2-AS1 ID3 ID4 IDE IDH1
IDH1-AS1 IDH2 IDH3A IDH3B IDH3G IDI1 IDI2-AS1 IDNK IDO2 IDS IDUA IER2 IER3 IER3IP1 IER5 IER5L IFFO1 IFFO2 IFI16 IFI27 IFI27L1 IFI27L2 IFI30 IFI35 IFI44
IFI44L IFI6 IFIH1 IFIT1 IFIT2 IFIT3 IFIT5 IFITM1 IFITM10 IFITM2 IFITM3 IFNA16 IFNA5 IFNAR1 IFNAR2 IFNAR2-IL10RB IFNB1 IFNE IFNG-AS1 IFNGR1 IFNGR2 IFNK IFNLR1 IFNWP19 IFRD1
IFRD2 IFT122 IFT140 IFT172 IFT20 IFT22 IFT25 IFT27 IFT38 IFT43 IFT46 IFT52 IFT54 IFT56 IFT57 IFT70A IFT70B IFT74 IFT74-AS1 IFT80 IFT81 IFT88 IFTAP IGBP1 IGBP1P5
IGDCC3 IGDCC4 IGF1 IGF1R IGF2 IGF2BP1 IGF2BP2 IGF2BP2-AS1 IGF2BP3 IGF2R IGFBP1 IGFBP2 IGFBP3 IGFBP4 IGFBP5 IGFBP6 IGFBP7 IGFBP7-AS1 IGFBPL1 IGFL2 IGFL2-AS1 IGFL4 IGFLR1 IGFN1 IGHA2
IGHD IGHD2-2 IGHD3-3 IGHD5-12 IGHG2 IGHJ2P IGHJ3 IGHJ4 IGHM IGHMBP2 IGHV1-2 IGHV3-16 IGHV3-21 IGHV3-22 IGHV3-29 IGHV3-32 IGHV3-53 IGHV3-63 IGHV3-65 IGHV3-66 IGHV3-75 IGHV4-30-2 IGHV5-78 IGHV6-1 IGHV7-27
IGHV7-81 IGHVII-26-2 IGHVIII-38-1 IGHVIII-47-1 IGHVIII-82 IGKC IGKJ3 IGKJ4 IGKJ5 IGKV1-22 IGKV1-8 IGKV1D-43 IGKV1D-8 IGKV2-30 IGKV2-36 IGKV2D-30 IGKV2D-40 IGKV3-7 IGLC1 IGLC2 IGLC4 IGLJ4 IGLL1 IGLV1-40 IGLV1-44
IGLV1-47 IGLV1-51 IGLV11-55 IGLV2-33 IGLV3-16 IGLV3-19 IGLV3-22 IGLV4-3 IGLV4-69 IGLV5-37 IGLV5-45 IGLV5-48 IGLV6-57 IGLV7-43 IGLV7-46 IGLVI-42 IGLVI-68 IGLVV-66 IGLVVII-41-1 IGSF10 IGSF11 IGSF23 IGSF3 IGSF5 IGSF6
IGSF8 IGSF9 IGSF9B IHH IHO1 IK IKBIP IKBKB IKBKB-DT IKBKE IKBKG IKZF1 IKZF2 IKZF3 IKZF4 IKZF5 IL10RA IL10RB IL11 IL11RA IL12A IL12A-AS1 IL12B IL12RB1 IL12RB2
IL13 IL13RA1 IL13RA2 IL15 IL15RA IL16 IL17B IL17D IL17RA IL17RB IL17RC IL17RD IL17REL IL18 IL18R1 IL18RAP IL19 IL1A IL1B IL1R1 IL1R1-AS1 IL1R2 IL1RAP IL1RN IL20
IL20RA IL20RB IL21 IL21-AS1 IL21R IL22RA2 IL23A IL23R IL24 IL27RA IL2RB IL2RG IL31RA IL32 IL33 IL33R IL34 IL36A IL36G IL36R IL4 IL40 IL4I1 IL4R IL5
IL5RA IL6 IL6-AS1 IL6R IL6R-AS1 IL6ST IL6ST-DT IL7 IL7R IL9RP5 ILDR1 ILDR2 ILF2 ILF3 ILF3-DT ILK ILKAP ILRUN ILRUN-AS1 IMMP1L IMMP2L IMMT IMP3 IMP4 IMPA1
IMPA2 IMPACT IMPDH1 IMPDH2 IMPG1 IMPG2 INA INAFM1 INAFM2 INAVA INCA1 INCENP INF2 ING1 ING2 ING2-DT ING3 ING4 ING5 INHA INHBA INHBE INIP INKA1 INKA2
INKA2-AS1 INMT INMT-MINDY4 INO80 INO80B INO80B-WBP1 INO80C INO80D INO80E INPP1 INPP4A INPP4B INPP5A INPP5B INPP5D INPP5E INPP5F INPP5J INPP5K INPPL1 INSC INSIG1 INSIG1-DT INSIG2 INSL4
INSL5 INSL6 INSM1 INSM2 INSR INSYN1 INSYN2A INSYN2B INTS1 INTS10 INTS11 INTS12 INTS13 INTS14 INTS15 INTS2 INTS3 INTS4 INTS5 INTS6 INTS6-AS1 INTS6L INTS6L-AS1 INTS7 INTS8
INTS9 INTU INVS IP6K1 IP6K2 IP6K3 IPCEF1 IPMK IPO11 IPO13 IPO4 IPO5 IPO7 IPO8 IPO9 IPO9-AS1 IPPK IQANK1 IQCB1 IQCC IQCE IQCH IQCH-AS1 IQCJ IQCJ-SCHIP1
IQCK IQCK-AS1 IQCM IQCN IQGAP1 IQGAP2 IQGAP2-AS1 IQGAP3 IQSEC1 IQSEC2 IQSEC3 IQSEC3P2 IQUB IRAG1 IRAG1-AS1 IRAG2 IRAK1 IRAK1BP1 IRAK2 IRAK3 IRAK4 IREB2 IRF1 IRF2 IRF2-DT
IRF2BP1 IRF2BP2 IRF2BPL IRF3 IRF4 IRF5 IRF5P1 IRF6 IRF7 IRF8 IRF9 IRGM IRGQ IRS1 IRS2 IRS4 IRX1 IRX2 IRX3 IRX4 IRX4-DT IRX5 IRX6 ISCA1 ISCA2
ISCU ISG15 ISG20 ISG20L2 ISL1 ISL1-DT ISL2 ISLR ISLR2 ISLR2-AS1 ISM1 ISM2 ISOC1 ISOC2 IST1 ISX ISY1 ISY1-RAB43 ISYNA1 ITCH ITFG1 ITFG2 ITFG2-AS1 ITGA1 ITGA10
ITGA11 ITGA2 ITGA2-AS1 ITGA2B ITGA3 ITGA4 ITGA5 ITGA6 ITGA7 ITGA8 ITGA9 ITGA9-AS1 ITGAD ITGAE ITGAL ITGAM ITGAV ITGAX ITGB1 ITGB1-DT ITGB1BP1 ITGB1BP2 ITGB2 ITGB2-AS1 ITGB3
ITGB3BP ITGB4 ITGB5 ITGB6 ITGB7 ITGB8 ITGB8-AS1 ITGBL1 ITIH1 ITIH3 ITIH4 ITIH5 ITK ITLN2 ITM2B ITM2BP1 ITM2C ITPA ITPK1 ITPKA ITPKB ITPKB-IT1 ITPKC ITPR1 ITPR1-DT
ITPR2 ITPR3 ITPRID1 ITPRID2 ITPRIP ITPRIPL2 ITSN1 ITSN2 IVD IVL IVNS1ABP IWS1 IYD IZUMO1 IZUMO2 IZUMO4 JADE1 JADE2 JADE3 JAG1 JAG2 JAGN1 JAK1 JAK2 JAK3
JAKMIP1 JAKMIP1-DT JAKMIP2 JAKMIP2-AS1 JAKMIP3 JAM2 JAM3 JARID2 JARID2-AS1 JAZF1 JCAD JCHAIN JDP2 JKAMP JMJD1C JMJD1C-AS1 JMJD4 JMJD6 JMJD7 JMJD7-PLA2G4B JMJD8 JMY JOSD1 JOSD2 JPH1
JPH2 JPH4 JPT1 JPT2 JPX JRK JRKL JSRP1 JTB JTB-DT JUN JUNB JUND JUP KALRN KANK1 KANK1-AS1 KANK2 KANK3 KANK4 KANSL1 KANSL1-AS1 KANSL1L KANSL2 KANSL3
KANTR KARS1 KASH5 KAT14 KAT2A KAT2B KAT5 KAT6A KAT6B KAT7 KAT7P1 KAT8 KATNA1 KATNAL1 KATNAL2 KATNB1 KATNBL1 KATNBL1P5 KATNIP KAZALD1 KAZALD1-DT KAZN KBTBD11 KBTBD11-AS1 KBTBD11-OT1
KBTBD12 KBTBD13 KBTBD2 KBTBD3 KBTBD4 KBTBD6 KBTBD6-DT KBTBD7 KBTBD8 KC6 KCMF1 KCNA2 KCNA3 KCNA5 KCNA6 KCNA7 KCNAB1 KCNAB1-AS1 KCNAB2 KCNB1 KCNB2 KCNC1 KCNC3 KCNC4 KCNC4-DT
KCND1 KCND2 KCND3 KCND3-IT1 KCNE1 KCNE3 KCNF1 KCNG1 KCNG3 KCNG4 KCNH1 KCNH2 KCNH3 KCNH4 KCNH5 KCNH6 KCNH8 KCNIP1 KCNIP2 KCNIP2-AS1 KCNIP3 KCNIP4 KCNIP4-IT1 KCNJ1 KCNJ10
KCNJ11 KCNJ12 KCNJ13 KCNJ15 KCNJ16 KCNJ2 KCNJ2-AS1 KCNJ3 KCNJ4 KCNJ5 KCNJ5-AS1 KCNJ6 KCNJ8 KCNK1 KCNK12 KCNK13 KCNK15 KCNK17 KCNK2 KCNK3 KCNK4 KCNK5 KCNK6 KCNK7 KCNK9
KCNMA1 KCNMA1-AS1 KCNMA1-AS2 KCNMB2 KCNMB3 KCNMB4 KCNN1 KCNN2 KCNN3 KCNN4 KCNQ1 KCNQ1OT1 KCNQ2 KCNQ3 KCNQ4 KCNQ5 KCNRG KCNS1 KCNS2 KCNS3 KCNT1 KCNT2 KCNV1 KCTD1 KCTD10
KCTD11 KCTD12 KCTD13 KCTD14 KCTD15 KCTD16 KCTD17 KCTD18 KCTD19 KCTD2 KCTD20 KCTD21 KCTD21-AS1 KCTD3 KCTD4 KCTD5 KCTD6 KCTD7 KCTD9 KDELR1 KDELR2 KDELR3 KDF1 KDM1A KDM1B
KDM2A KDM2B KDM3A KDM3B KDM4A KDM4B KDM4C KDM4D KDM4F KDM5A KDM5B KDM5C KDM5D KDM6A KDM6B KDM7A KDM7A-DT KDM8 KDR KDSR KDSR-DT KEAP1 KEL KF459542.1 KGD4
KHDC1 KHDC1-AS1 KHDC4 KHDRBS1 KHDRBS3 KHK KHNYN KHSRP KIAA0040 KIAA0232 KIAA0319 KIAA0319L KIAA0408 KIAA0513 KIAA0586 KIAA0753 KIAA0825 KIAA0930 KIAA1143 KIAA1191 KIAA1191P2 KIAA1217 KIAA1328 KIAA1328P1 KIAA1549
KIAA1586 KIAA1614 KIAA1671 KIAA1671-AS1 KIAA1755 KIAA1958 KIAA2012 KIAA2013 KIAA2013P1 KICS2 KIDINS220 KIF11 KIF12 KIF13A KIF13B KIF14 KIF15 KIF16B KIF17 KIF18A KIF18B KIF19 KIF1A KIF1B KIF1C
KIF20A KIF20B KIF21A KIF21B KIF22 KIF23 KIF23-AS1 KIF25 KIF26A KIF26B KIF26B-AS1 KIF27 KIF2A KIF2C KIF3A KIF3B KIF3C KIF4A KIF5A KIF5B KIF5C KIF6 KIF7 KIF9 KIFAP3
KIFBP KIFC1 KIFC2 KIFC3 KIN KIR3DL2 KIR3DP1 KIR3DX1 KIRREL1 KIRREL2 KIRREL3 KIRREL3-AS3 KISS1 KISS1R KITLG KIZ KLC1 KLC2 KLC3 KLC4 KLF10 KLF11 KLF13 KLF14 KLF15
KLF16 KLF17P2 KLF2 KLF2-DT KLF3 KLF4 KLF4P1 KLF5 KLF6 KLF7 KLF9 KLHDC1 KLHDC10 KLHDC2 KLHDC3 KLHDC4 KLHDC7A KLHDC8A KLHDC8B KLHDC9 KLHL11 KLHL12 KLHL13 KLHL14 KLHL17
KLHL18 KLHL2 KLHL20 KLHL21 KLHL22 KLHL24 KLHL25 KLHL25P1 KLHL26 KLHL27 KLHL28 KLHL29 KLHL3 KLHL30 KLHL31 KLHL32 KLHL33 KLHL35 KLHL36 KLHL38 KLHL4 KLHL40 KLHL41 KLHL42 KLHL5
KLHL6 KLHL6-AS1 KLHL7 KLHL8 KLHL9 KLK1 KLK10 KLK11 KLK13 KLK2 KLK3 KLK6 KLK8 KLK9 KLKB1 KLKP1 KLLN KLRC1 KLRC2 KLRD1 KLRF1 KLRF2 KLRG1 KLRK1 KLRK1-AS1
KMO KMT2A KMT2B KMT2C KMT2D KMT2E KMT5A KMT5B KMT5C KNDC1 KNG1 KNL1 KNOP1 KNSTRN KNTC1 KPNA1 KPNA2 KPNA3 KPNA4 KPNA5 KPNA6 KPNA7 KPNB1 KPNB1-DT KPTN
KRABD1 KRABD1-AS1 KRABD2 KRABD3 KRABD4 KRABD5 KRAS KRCC1 KREMEN1 KREMEN2 KRI1 KRIT1 KRR1 KRT10 KRT10-AS1 KRT13 KRT15 KRT16 KRT17 KRT18 KRT18P12 KRT18P13 KRT18P27 KRT18P31 KRT18P34
KRT18P37 KRT18P4 KRT18P41 KRT18P46 KRT18P52 KRT18P53 KRT18P55 KRT18P57 KRT18P59 KRT18P63 KRT19 KRT2 KRT222 KRT223P KRT23 KRT24 KRT28 KRT3 KRT34 KRT35 KRT36 KRT37 KRT4 KRT5 KRT6A
KRT6C KRT7 KRT7-AS KRT8 KRT80 KRT81 KRT84 KRT86 KRT8P11 KRT8P12 KRT8P28 KRT8P6 KRT8P9 KRTAP1-1 KRTAP1-5 KRTAP10-2 KRTAP10-7 KRTAP12-2 KRTAP12-3 KRTAP13-2 KRTAP2-2 KRTAP2-3 KRTAP2-4 KRTAP20-4 KRTAP22-1
KRTAP23-1 KRTAP27-1 KRTAP3-1 KRTAP3-3 KRTAP4-11 KRTAP4-12 KRTAP4-5 KRTAP4-6 KRTAP4-7 KRTAP4-8 KRTAP4-9 KRTAP5-11 KRTAP5-14P KRTAP5-5 KRTAP5-AS1 KRTAP9-6 KRTCAP2 KRTCAP3 KRTDAP KSR1 KSR2 KTI12 KTN1 KTN1-AS1 KU-MEL-3
KXD1 KY KYAT1 KYAT3 KYNU L1CAM L2HGDH L34079.2 L34079.3 L3HYPDH L3MBTL1 L3MBTL2 L3MBTL3 L3MBTL4-AS1 LACC1 LACTB LACTB2 LACTB2-AS1 LACTBL1 LAD1 LAG3 LAGE3 LAIR1 LAIR2 LAMA1
LAMA2 LAMA3 LAMA4 LAMA5 LAMA5-AS1 LAMB1 LAMB2 LAMB3 LAMB4 LAMC1 LAMC2 LAMC3 LAMP1 LAMP2 LAMP3 LAMTOR1 LAMTOR2 LAMTOR3 LAMTOR4 LAMTOR5 LAMTOR5-AS1 LANCL1 LANCL2 LAP3 LAP3P1
LAPTM4A LAPTM4B LAPTM5 LARGE1 LARGE1-AS1 LARGE2 LARP1 LARP1B LARP1BP2 LARP4 LARP4B LARP4B-DT LARP6 LARP7 LARS1 LARS2 LAS1L LASP1 LAT2 LATS1 LATS2 LAX1 LAYN LBH LBHD1
LBHD2 LBP LBR LBX1 LBX2 LBX2-AS1 LCA5 LCA5L LCAT LCDR LCE1B LCE1E LCE3A LCE3D LCE4A LCEP1 LCEP4 LCIIAR LCK LCLAT1 LCMT1 LCMT1-AS1 LCMT2 LCN10 LCN12
LCN15 LCN2 LCN6 LCN8 LCN9 LCNL1 LCOR LCORL LCP1 LCP2 LCT-AS1 LCTL LDAF1 LDAH LDB1 LDB2 LDB3 LDC1P LDHA LDHAL6B LDHB LDHBP1 LDHBP3 LDHD LDLR
LDLRAD1 LDLRAD2 LDLRAD3 LDLRAD4 LDLRAD4-AS1 LDLRAD4-AS3 LDLRAP1 LDOC1 LEAP2 LECT2 LEF1 LEF1-AS1 LEKR1 LEMD1 LEMD1-AS1 LEMD1-DT LEMD2 LEMD3 LENEP LENG1 LENG8 LENG8-AS1 LENG9 LEO1 LEPR
LEPROT LEPROTL1 LERFS LETM1 LETM2 LETMD1 LETR1 LFNG LGALS1 LGALS3 LGALS3BP LGALS4 LGALS8 LGALS8-AS1 LGALS9 LGALS9C LGALSL LGI1 LGI2 LGI3 LGI4 LGMN LGR4 LGR5 LGR6
LGSN LHB LHCGR LHFPL2 LHFPL3 LHFPL4 LHFPL5 LHFPL6 LHPP LHX1 LHX2 LHX3 LHX4 LHX6 LHX8 LIAS LIAT1 LIF LIF-AS1 LIF-AS2 LIFR LIFR-AS1 LIG1 LIG3 LIG4

Factor: NR3C1 (nuclear receptor subfamily 3 group C member 1)
